Relations of Homo sapiens PKHD1L1 in MSigDB transcription factor motif sets, through Pathway Commons

PKHD1L1 has its expression controlled by GATA1; LEF1; MECOM; SP1.